Kinase: MAPK3.ERK1 (mitogen-activated protein kinase 3)
Species: Homo sapiens
Database: PTMsigDB
Category: kinase substrate sites from in vitro kinase-to-phosphosite screens

Substrates and sites (231):
- ABCF1: S22
- ABRAXAS2: S280
- ACTN4 (actinin alpha 4): T249
- ADD1: S353
- AFAP1: S265; S668
- AHNAK: S93; T4430; T4100; T4564
- AKAP12: S178; S181
- AMPD2: S61; S70
- ANKRD17 (ankyrin repeat domain 17): S1794
- ANLN (anillin, actin binding protein): S323; T320
- ANXA1: S34; S37
- ANXA2: S22; T19
- ARAF: S186; T181
- ARFGAP1: S343
- ARHGAP5: S968
- ARHGEF2: S928
- ARID1A: S363
- ATF2: T69; T71
- ATF7 (activating transcription factor 7): T51; T53
- ATIC (5-aminoimidazole-4-carboxamide ribonucleotide formyltransferase/IMP cyclohydrolase): S268
- ATP1A1: S228
- ATXN2L: S111
- CAD: S1038
- CAMSAP2 (calmodulin regulated spectrin associated protein family member 2): S646
- CAPZB: S207
- CARS1: S102
- CBL (Cbl proto-oncogene): S900
- CBR1 (carbonyl reductase 1): S56
- CDC123: S299
- CDC5L: T385
- CELF1 (CUGBP Elav-like family member 1): S161
- CEP170: T174
- CEP43 (centrosomal protein 43): S160
- CHERP (calcium homeostasis endoplasmic reticulum protein): S823
- CIAPIN1: T123
- CKB: S128; T35
- CLNS1A: T223
- CLTA: S124
- CNOT12: S1029; S1297; S691; S695; S601
- CNOT2: T246
- COLGALT1: S616
- COPA: S173
- COPB2: T799
- CPS1: S1079
- CTTN: S418; T399; T401
- DCTPP1: S85
- DDI2: S105
- DDX19A: S85
- DNPH1: S169
- DYNC1H1: S3082
- DYNC1LI1: S207; S516; T513
- DYNC1LI2: S117
- EDC4: S844
- EEF1B2: S8
- EEF1D: S70
- EIF2B4: T85
- EPN1: S428; T434
- EPRS1: S886; S688
- ESF1: S198
- ESYT1: S1034
- FAM120A: S944
- FARP1: S510; S514
- FASN: T2204
- FKBP5: S13
- FLNA: S1533; S2311; S2319; S1630
- FLNB (filamin B): S2094; S1433; T825
- FOXK1: T436
- GAGE12F: T40
- GATAD2A: S114
- GATAD2B: S135
- GBF1 (golgi brefeldin A resistant guanine nucleotide exchange factor 1): S362
- GIGYF2: T188
- GPHN: S188; S194
- GPS1: T475
- GRIPAP1: S624
- GSS: S415
- GTF2F1: T389
- GTF3C5: S190
- GYS1: S581; T657
- HDAC7: S165
- HIBADH (3-hydroxyisobutyrate dehydrogenase): S88
- HNRNPH1: T107
- HNRNPK: S260
- HSF1: T367
- HSP90B1: S552
- HSPA4: T538
- HSPB1: S176
- HSPD1: S225
- ILKAP: S13
- KIFBP: S178
- KLC2: S368
- KLC4: S383
- KPNA2: S62
- KTI12: S184
- LIMA1: S188
- LMNA: S22
- LMO7: S345
- MAML1: S314
- MAP1S (microtubule associated protein 1S): S733
- MAPK1IP1L: S15
- MAPK3: T198; T202; T207
- MCM3 (minichromosome maintenance complex component 3): T722
- MDC1: S793
- MDH1 (malate dehydrogenase 1): S243
- MLF2: S238
- MTHFD1: T148
- MTUS1: S1210; S1214
- MYBBP1A: S11
- MYO9B (myosin IXB): S1290
- NAP1L1: T62
- NAP1L4: T111; T51
- NCAPH: T49
- NCOR2: S2048; S2052
- NDRG3 (NDRG family member 3): S272
- NEK9: S29; S868; S869
- NFIC: S290; S304
- NHERF1: S280
- NIBAN2: S628; S633
- NIFK: T238
- NSUN2: S716
- NUFIP2: S629
- NUMA1: T2000
- NUP107: S11
- NUP50: S221
- NUP98 (nucleoporin 98 and 96 precursor): S1028
- OGFR: S378
- OTUD4: S940
- OXSR1: S359
- P0DMV8-2: S576
- PABIR2: S115; S119
- PACSIN3: S341; S344
- PALLD: S484
- PAXIP1: S235
- PCBP1: S189; S190
- PCNP: S142; T139
- PFKM: S636
- PGLS: S178
- PHF6: S120; S121
- PKN2: S583; T580
- PLIN3 (perilipin 3): S91
- POLR1C: S258
- POLR1G (RNA polymerase I subunit G): S285
- PPA1: S250; T245
- PPA2: S316
- PPFIBP1: S846
- PPID: S5
- PPP1R13L: S110; S113; T123
- PPP1R35: S47; S52
- PPP2CA: S212
- PRKAA2: S176
- PRKCSH: S439
- PSMA1: S230
- PSMC3: S376
- PSMC5: T101
- PSMD12 (proteasome 26S subunit, non-ATPase 12): S315
- PSMD2: S16
- PSMF1: S153
- PSMG1: S165
- PUM2: S26
- PXN: S106
- PYM1 (PYM1 exon junction complex associated factor): S6
- Q9H3K6: T76
- RAMAC: S36
- RAN (RAN, member RAS oncogene family): S150
- RANBP10 (RAN binding protein 10): S309; S313
- RAVER1: S14
- RBMX: S195
- RNH1: T82
- RPAP3: T491
- RPL12: S165
- RPLP2: S74; S79; S86
- RPS20: T6
- RPS6KA3: S715
- RPS6KC1: S548
- RPS7: S174
- RRM1: S559
- SACK1A: S357
- SCRIB (scribble planar cell polarity protein): S504
- SEC24C: S328
- SEC31A (SEC31 homolog A, COPII component): S799; S188
- SELENBP1: S53
- SEPHS1: T316
- SET (SET nuclear proto-oncogene): S108
- SETD1A: S470
- SF1: T8
- SF3B1: S229; T223; T227
- SHTN1: S532; T537
- SMARCC1: T335
- SMC4 (structural maintenance of chromosomes 4): S22
- SPAG7: S158
- SQSTM1: S272; T269
- SRRM2: S1320; S1329
- SRRT: S456
- STMN1: S25
- STRN3: S229
- TACC1: S276
- TACC2: S590; S399
- TANC2: S169
- TBC1D10B: T150
- TBCC: S330
- TERF2IP: S203
- TFG: S197
- TJP1: S1537; S912
- TKT (transketolase): S439
- TMPO: T164
- TNRC6A: T791
- TNS3: T853
- TOM1: S417; S428
- TPI1: S80; T76
- TRAFD1: S327
- TRAP1 (TNF receptor associated protein 1): S515
- TRIM28: S752; S757
- TRIP13: S18
- TRUB1: S11
- TSC22D3: S42
- TSSC4 (tumor suppressing subtransferable candidate 4): S82
- TWF1: S142
- TXLNG: S97
- UBAP2: S432
- UBAP2L: S852; S470
- UBR4: S619; S178; S181; S2730
- USP19: S215
- USP47: S822
- VARS1: S301
- VASP: T335
- VIRMA: S1578; S1579
- WAPL: S221; S226; T388
- WDR44: S96
- WNK1 (WNK lysine deficient protein kinase 1): S1785
- YAP1: S313; T119
- ZC3HC1: S344; S370
